Organism: Homo sapiens
Source: miEAA, miRTarBase mature

microRNAs (1):
- hsa-miR-16-5p

microRNA set: TMEM126A
